Small ubiquitin-related modifier (SUMO)
Therapeutic Target Database, preclinical target

Gene: SUMO1; SUMO2; SUMO3; SUMO4; SUMO1P1
Synonyms: Ubiquitin-like protein; SUMO; SMT3 homolog 1
Function: Ubiquitin-like protein that can be covalently attached to proteins as a monomer or as a lysine-linked polymer. Covalent attachment via an isopeptide bond to its substrates requires prior activation by the E1 complex SAE1-SAE2 and linkage to the E2 enzyme UBE2I, and can be promoted by E3 ligases such as PIAS1-4, RANBP2 or CBX4. This post-translational modification on lysine residues of proteins plays a crucial role in a number of cellular processes such as nuclear transport, DNA replication and repair, mitosis and signal transduction. Involved for instance in targeting RANGAP1 to the nuclear pore complex protein RANBP2. Covalently attached to the voltage-gated potassium channel KCNB1; this modulates the gating characteristics of KCNB1. Polymeric SUMO1 chains are also susceptible to polyubiquitination which functions as a signal for proteasomal degradation of modified proteins. May also regulate a network of genes involved in palate development. Covalently attached to ZFHX3.

Drugs by highest clinical status
Preclinical: 2-D08
